microRNA set: Pcdh1
Species: Mus musculus
Database: miEAA, miRTarBase mature

microRNAs (1):
mmu-miR-124-3p
